# Lymphoma_Chng09_50genes

Organism: Homo sapiens
Source: GeneSigDB
Tissue: Lymphoma
Study organism: Human
Platform: affy_U133Plus2
Source paper: PMID 18974375, TableS41

Table S4. 50 genes that is differentially expressed between MALT and other B-cell tumors

Genes (42):
SCNN1A, MYCL, SULT2A1, KRT7, AC092653.5, ASB4, PDYN, PTGER4P3, MGAT3, EXOC7, TCF21, TBCD, RNASE1, KRT19, TACSTD2, ST8SIA2, FCAR, AGR2, ACSM1, TCL1B, LILRA5, HOXA11, MXD1, C1QL1, TRAT1,
SERPINB13, RP11-65G9.1, SEZ6L, CYP1A2, LILRA3, SH2D1A, TRMT1, CELP, MMP7, WSB1, NDUFAF7, SIGLEC6, PDGFB, MUC5B, CDC42BPA, BCAP29, WNT1
